Organism: Aspergillus nidulans FGSC A4
Source: Gene Ontology annotations
Aspect: cellular component
Evidence codes: IEA electronic annotation

Genes annotated directly: part of, IEA (5):
ANIA_00110, ANIA_07603, ANIA_03168, ANIA_01195, ANIA_04718

Further genes annotated to more specific terms (11):
- ANIA_01211 (H(+)-transporting V1 sector ATPase subunit H)
- ANIA_03088 (H(+)-transporting V0 sector ATPase subunit c)
- ANIA_04766 (uncharacterized protein)
- ANIA_05083
- ANIA_05606 (H(+)-transporting V0 sector ATPase subunit a)
- ANIA_05880 (H(+)-transporting V1 sector ATPase subunit F)
- ANIA_06127 (uncharacterized protein)
- ANIA_06232 (H(+)-transporting V1 sector ATPase subunit B)
- ANIA_09107 (uncharacterized protein)
- ANIA_10305 (uncharacterized protein)
- ANIA_11332 (uncharacterized protein)

GO term: proton-transporting V-type ATPase complex
A proton-transporting two-sector ATPase complex that couples ATP hydrolysis to the transport of protons across a concentration gradient. The resulting transmembrane electrochemical potential of H+ is used to drive a variety of (i) secondary active transport systems via H+-dependent symporters and antiporters and (ii) channel-mediated transport systems. The complex comprises a membrane sector (V0) that carries out proton transport and a cytoplasmic compartment sector (V1) that catalyzes ATP hydrolysis. V-type ATPases are found in the membranes of organelles such as vacuoles, endosomes, and lysosomes, and in the plasma membrane.
Identifier: GO:0033176
Synonyms: hydrogen-translocating V-type ATPase complex
Parent terms: is a proton-transporting two-sector ATPase complex; is a cation-transporting ATPase complex; is a ATPase complex
Child terms with annotated genes: vacuolar proton-transporting V-type ATPase complex (12); proton-transporting V-type ATPase, V0 domain (9); proton-transporting V-type ATPase, V1 domain (6)
